Organism: Schizosaccharomyces pombe
Source: Gene Ontology annotations
Aspect: biological process
Evidence codes: IBA biological aspect of ancestor; IEA electronic annotation; ISO sequence orthology; ISS sequence or structural similarity

Genes annotated directly (13):
- tom70 (TOM complex subunit Tom70): involved in, IBA
- tim14 (TIM23 translocase complex subunit Tim14): involved in, ISO; IBA; IEA
- tom40 (TOM complex subunit Tom40): involved in, IEA; IBA
- ssc1 (chaperone Ssc1): involved in, ISO PMID:1923816
- hsp10 (protein Hsp10): involved in, ISS
- mcp60 (protein Mcp60): involved in, ISO
- tom22 (TOM complex subunit Tom22): involved in, IEA; IBA
- tim50 (TIM23 translocase complex subunit Tim50): involved in, ISS; IBA
- tim23 (TIM23 translocase complex subunit Tim23): involved in, IEA; ISO; IBA
- tom5 (TOM complex subunit Tom5): involved in, ISO
- tom6 (uncharacterized protein): involved in, ISO
- tim21 (TIM23 translocase complex subunit Tim21): involved in, IEA; ISO; IBA
- mgr2 (protein Mgr2): involved in, IBA

Genes annotated directly: involved in, ISO; IBA (4):
- mge1 (GrpE domain-containing chaperone mge1)
- pam17 (TIM23 translocase complex-associated motor subunit Pam17)
- tim15 (TIM23 translocase complex subunit Tim15)
- xdj1 (DNAJ protein Xdj1)

Genes annotated directly: involved in, IEA; ISS; IBA (5):
- tim16 (TIM23 translocase complex subunit Tim16)
- tim17 (TIM23 translocase complex subunit Tim17)
- tim44 (TIM23 translocase complex subunit Tim44)
- tom20 (TOM complex subunit Tom20)
- tom7 (mitochondrial TOM complex subunit Tom7)

GO term: protein import into mitochondrial matrix
The import of proteins with mitochondrial targeting sequence from the cytosol across the mitochondrial outer and inner membranes into the matrix via TOM-TIM23-PAM.
Identifier: GO:0030150
Synonyms: mitochondrial matrix protein import; protein transport into mitochondrial matrix; TOM-TIM23-PAM presequence matrix import pathway
Parent terms: is a protein transmembrane import into intracellular organelle; is a protein localization to mitochondrion; is a import into the mitochondrion; is a mitochondrial protein import pathway
